Relations of Homo sapiens MFSD14B in MSigDB transcription factor motif sets, through Pathway Commons

MFSD14B has its expression controlled by FOXJ2; GATA4.